establishment or maintenance of epithelial cell apical/basal polarity
Gallus gallus, Gene Ontology annotations

Any cellular process that results in the specification, formation or maintenance of the apicobasal polarity of an epithelial cell.

Identifier: GO:0045197
Parent terms: is a establishment or maintenance of apical/basal cell polarity
Child terms with annotated genes: establishment of epithelial cell apical/basal polarity (6); maintenance of epithelial cell apical/basal polarity (2)
Aspect: biological process
Evidence codes: IBA biological aspect of ancestor; IEA electronic annotation

Genes annotated directly (2):
- PARD6A (par-6 partitioning defective 6 homolog alpha (C. elegans)): involved in, IEA
- PRKCI (protein kinase C iota): involved in, IEA

Genes annotated directly: involved in, IBA (12):
- DLG1 (discs large MAGUK scaffold protein 1)
- MPP5 (membrane palmitoylated protein 5)
- PARD3B (par-3 family cell polarity regulator beta)
- SCRIB (scribble planar cell polarity protein)
- LRRC7 (leucine rich repeat containing 7)
- DLG3 (discs large MAGUK scaffold protein 3)
- MTCL1 (microtubule crosslinking factor 1)
- CRB1 (crumbs 1, cell polarity complex component)
- DLG2 (discs large MAGUK scaffold protein 2)
- CRB2 (crumbs 2, cell polarity complex component)
- ATRN (attractin)
- DLL1 (delta like canonical Notch ligand 1)

Further genes annotated to more specific terms (6):
MSN MYO9A SH3BP1 CDC42 SLC9A3R1 OPHN1
